Disease: chromosomal deletion syndrome
Species: Homo sapiens
Database: Alliance of Genome Resources disease annotations
Description: A chromosomal disease that has material basis in partial deletion of chromosomes.
Identifier: DOID:0060388
Synonyms: chromosome deletion syndrome
Parent terms: is a syndrome; is a Chromosome Deletion
Child terms with annotated genes: Wolf-Hirschhorn syndrome (4); Koolen de Vries syndrome (2); Kleefstra syndrome 1 (2); chromosome 10q23 deletion syndrome (1); chromosome 15q11.2 deletion syndrome (3); chromosome 15q13.3 microdeletion syndrome (5); chromosome 15q24 deletion syndrome (1); chromosome 16p11.2 deletion syndrome, 220-kb (3); chromosome 16p12.1 deletion syndrome (3); chromosome 17q12 deletion syndrome (7); NFIA-related disorder (1); chromosome 1p36 deletion syndrome (2); chromosome 1q21.1 deletion syndrome (6); chromosome 1q41-q42 deletion syndrome (1); chromosome 3q29 microdeletion syndrome (14); SATB2-associated syndrome (2); Miller-Dieker lissencephaly syndrome (5); chromosome 9p deletion syndrome (1); Smith-Magenis syndrome (2); hypotonia-cystinuria syndrome (1); hypoparathyroidism-deafness-renal disease syndrome (1); autosomal dominant intellectual developmental disorder 22 (1); hereditary nonpolyposis colorectal cancer type 8 (2); chromosome 16p11.2 deletion syndrome, 593-kb (35); Phelan-McDermid syndrome (2); chromosome 5q deletion syndrome (2); Jacobsen Syndrome (3); 46,XY sex reversal 10 (1); thrombocytopenia-absent radius syndrome (1); Williams-Beuren syndrome (25); Rubinstein-Taybi syndrome (4); 22q11 Deletion Syndrome (39); Chromosome 11p Deletion Syndrome (1)
Evidence codes: IEA electronic annotation

Associated genes (1):
- DNAJC30 (DnaJ heat shock protein family (Hsp40) member C30): implicated via orthology, IEA based on CG11035 (Dme)

Further genes annotated to more specific terms (180):
SHANK3 TRPM6 CORO1A GATA3 SATB2 EHMT1 DVL1 DICER1 SLC51A FZD3 FMO4 KANSL1 ALDOC MNT RPH3AL ALDOA CORO1B TLCD3A YWHAE MSH2 FMO5 EIF4H PI4KA KIF3B DUSP18
TRMT2A DOCK1 NDST1 UFD1 TRPM1 LAT2 MRPL40 TCF20 ATXN2L RAI1 TAOK1 ELN TUFM FMO6P MELTF TBX6 BDH1 PPP4C KANSL1L SLC25A1 CYFIP2 YPEL2 TRAPPC10 HSD17B6 PRODH
TLCD3B DLG4 TAOK2 TANGO2 RBM8A TRMT2B FGFRL1 JAM3 CRKL FEZ2 DUSP14 DOC2A RPS14 DLG1 ALDH1A2 MRPL15 HIC1 ALDOB ESS2 NDE1 KLF1 SNAP29 SH2B3 DGCR8 KIF3C
EDNRA FREM1 DUSP21 NFIA ZBTB18 MOSMO HIRA FOXN1 DOC2B PAGR1 BMPR1A HOXA3 OTUD7A FMO1 NSUN5P2 FBXO45 PAFAH1B1 TGFBR2 PAX6 SH2B1 PI4KAP2 KCTD13 CORO1C ASPH SATB1
CDIPT CHRD ZNF366 KCNAB2 CYFIP1 SH2B2 UQCRC2 EHMT2 FGF8 GTF2I NCF1 RPH3A RFC2 KAT6A NSUN5 ATXN2 DPH1 ACACA DUSP28 CORO6 RFC5 NDEL1 BUD23 BAZ1B FZD9
NSD2 MAPK1 ARVCF FEZ1 MED15 PLXND1 LIMK2 POLR3E LOX FKBP6 PRICKLE1 SOX9 DLG3 TAOK3 LETM1 TNFAIP1 DVL1P1 KCTD10 TBX1 EPCAM TRPM3 FMO3 NOP2 UBE3A TF
CASZ1 SRC DLG2 CDC45 CLIP2 CREBBP NCBP2 YPEL4 YPEL1 VEGFA ACACB NCBP2L GTF2IRD1 CAMKMT LIMK1 AATF FMO2 YPEL3 TXNRD2 RCC1L LETM2 LTF MFAP4 TRPM7 SDR9C7
NSUN5P1 TP53BP2 SIN3A MAPK3 EP300
